Organism: Mus musculus (genes given as human orthologs)
Source: Harmonizome dataset Allen Brain Atlas Adult Mouse Brain Tissue Gene Expression Profiles
Set type: tissue
Association: gene-tissue associations by differential expression of gene across tissues
Measurement: gene expression by in situ hybridization

High expression (809):
CDK17 PPTC7 SNX25 HNRNPU RNASEL ISL1 RNASE1 ALCAM SERTAD4 NUP93 SYTL5 BCO1 ORC5 KRT15 HSCB ZHX1 VAV1 MCHR1 NLRP9 TAC1 RIOX2 SVBP GPR149 CYP3A7 GNG7
RIC8B AURKAIP1 UPB1 CCDC187 GRK1 PPP1R1B NUFIP2 SMG5 TBC1D10C PENK GRN KHDRBS1 NPHS2 STOM SLC46A2 PWP1 TRERF1 MPLKIP PELI1 TMEM161B CTTNBP2NL CEBPD TOMM70 WNT8A SLC6A13
CFAP74 PTPN5 FGL2 MMP7 PDYN LUC7L2 ERLIN1 RALB TMTC2 SLC41A1 RARB LAMC3 C17orf58 PCDHB12 SETD4 RAB40B EYA2 SMTN IL17B MAFF PTTG1IP RTL3 GALNT4 POLR2D CNOT6L
APEX2 FANCD2OS OSBPL8 SGCD SLC22A2 IVNS1ABP LRRC8D TRAT1 LRRC38 SON ADAM12 ZSCAN20 ZBED3 GALNT18 LRRC63 GPR88 GABRG3 CRYBG3 TIFAB MCM4 FGF8 DPP4 S100PBP WNT2 NXPE2
PCMTD1 PPP1R2 NPFFR2 SHMT2 KLHL10 PUS10 NDFIP1 CHST15 C1QTNF3 FILIP1 TEAD4 MYO15A LYPD4 ITM2C ARMC8 DCT RGS9 PCDH11X ITK CXCL10 HDGFL2 ART5 TBC1D8 ISG20 NUP88
DDX5 JMJD8 DMBT1 RCVRN TSN SNX7 AQP7 TMTC1 PHLDA1 DNAJC17 PRG3 TBX2 SLC5A11 TERF1 CHRM4 VPS37C LENEP XPC ZBED5 RASD2 NPY1R CLIP4 LRRC2 DYRK1B KAZN
DERL3 MYOZ1 CINP ZCRB1 PEBP4 OTOF SH3PXD2A CHMP1B CHMP2A MUSTN1 LRRC40 VCPKMT P2RY10 STARD5 DGAT2 FLRT3 CPLX4 ZNF14 TSGA13 PDE7B ERC2 DXO POU3F4 SNX11 PANX3
VSIG2 CYRIA MSH4 RPS6KA2 IL1R2 PPP1R9A HACL1 GUCY1A1 SH2D5 PLEKHA5 CCL19 ADD2 TIMM10B ABCC6 SLC25A24 LZTS3 ALDH3A1 ENO4 SMAD4 HNRNPL ADCY5 DGUOK AREL1 GPRIN3 RLBP1
ARID3B PIK3CG SKIDA1 MAPK1 MS4A8 DRD1 TRANK1 CIZ1 GEMIN4 IL5 SERPINA9 ROBO1 DEPP1 HHAT CA11 PISD DYRK1A UNC79 GJB5 MTMR9 KTI12 OR1I1 BET1 TWF1 MED28
PDE8B GCNT3 OR3A3 FCGR2A ERCC8 PDE4B FGD6 WBP1 GAREM1 KCNK2 FGFBP1 GNAL IL17F MOB3B PHF2 PDZK1IP1 ZSWIM6 TRAPPC14 EHMT1 ZC2HC1B AADAC REG1A NRROS STRN PDSS2
YTHDF2 PGBDF ATP6V0A2 FBLIM1 INF2 GRIK5 FAHD1 FAM216A FNDC11 ERBB4 SASS6 TMEM132D TNRC18 MARK2 INTS10 NUDT11 C1orf53 HSD3B2 NANP PDE10A HEATR1 CRISP2 ZBTB2 TXNDC16 SPATA13
C16orf46 TOR4A SLC30A10 DPF1 XRCC2 AADAT SLC6A18 BEST2 ADORA2A CTNS DRD2 UTRN RAP1GAP NOXA1 RASGRP2 YBX1 YTHDC1 CNGB3 MRPS23 BRD3 TESC DHFR ISG20L2 BMPER BTK
ORMDL3 LIPT1 QSOX2 ERMAP VRK2 KLHL7 USP28 TBC1D23 ENOX2 FZD10 SH3TC1 COL6A1 C6orf62 DEGS2 LRRK2 NUDT16 JAML CD247 ARL14 E2F3 TMOD1 PPP1R7 CACNA2D3 ALKBH8 ZNF729
CHAD ZIC5 INCENP FKBP5 HTATIP2 LIPI TRIM10 BCR DNAJB4 KIAA0232 GLCCI1 NAB1 KRT7 MKRN1 NETO1 ADAMTS18 CBR3 TNFAIP2 SYNGR2 GNB4 MYT1L MFSD6L ZNF385B CDHR3 SMARCD3
POGLUT2 SLTM THAP7 A3GALT2 TOR1A TEDC1 CACTIN SLC22A17 WDHD1 BRWD3 DYNC2LI1 FAM234B ARHGAP28 TIPE1 NIPSNAP3A STYXL2 PGM2 CCM2 BCL2L10 TENM4 PPP2R2A WFS1 LYRM2 KRT14 CEP63
NUFIP1 PLA2G4B ADAT2 POLB SPAG11B PAH CYP26A1 OAF PARD3 TSLP GNPDA2 PTGS2 TRPS1 BARX2 RNF20 DEPDC7 MPEG1 TIPIN PRRC2B ABL2 ESRP1 TXNRD2 PICK1 TOMM20 KDM5A
CXCR2 USB1 CIMAP1C SOCS3 SLC26A3 SLC35D4 CNTROB ZFR SLC22A12 SIGIRR UQCRC1 PHACTR1 NAB2 CLN3 LOX CEBPE LRIT1 TICAM1 MBIP PITPNM2 PLP2 P3H4 HEPHL1 BRMS1L KDM3A
GNB2 PLCL2 CPNE5 MEIS2 SLC16A10 PGC METTL22 ITGAL MN1 MZT2A NIPA2 FURIN DGKB PLCB1 STEAP1 DNAH8 EXT2 OC90 PLAC1 CDCA8 CALHM5 NUPR1 CARHSP1 NUDCD2 GPRASP3
HLA-DQA1 TMPRSS11D REEP6 MAT2A RBM7 SLC6A6 MOGAT1 PCK1 KLK3 CYCS ISLR AARSD1 PDIA5 CD4 BMP8A CNOT7 KIFC2 AZI2 HTR3B PPP2R5D CYP24A1 ATP5MF-PTCD1 FAM178B TNS4 USP37
PRR15L CHST10 AGAP2 PSMA8 HOXA7 ATP4B NT5DC1 CCDC125 TMEM79 FUBP3 TIAM2 MXD3 FAM32A CHIA SEMA5B IFNG VPREB3 ATR FASTKD5 DYDC1 PCSK4 REM2 MRGPRX4 PIK3C2B ZG16
RPP21 BTG3 OPHN1 WDR72 SULT2B1 AP1M2 HADH MASP2 NRG4 MUC13 CHAF1A CCL22 TRIB2 KPRP HSD17B10 PLGRKT THUMPD1 SAMD12 NGEF GNB3 CACNA1H HYAL1 DPYD MAP2K1 NRP2
ATP6V0A4 IGF2BP1 XPNPEP1 CASTOR1 NR2C1 NTAQ1 SERP2 H2BW2 C5orf34 SMIM5 ADAM29 GPX6 BRK1 CTDSPL TSPAN7 SLAMF7 CDC42EP5 IFT38 DPPA4 CA8 ZPR1 ENPP1 BCL11B NFXL1 ETFDH
KCNA5 ALX3 SIPA1L1 HES1 PDIK1L ASIC4 ZP2 PDCD6 PCP4 C20orf141 STRIP2 SHROOM1 C1orf35 RABIF UBXN2A ZCCHC8 TRAM2 GPBP1L1 GRM3 TRA2A DRAM1 HTR2A MORC1 CLEC10A NFIL3
IGF2BP3 VLDLR BICC1 IL31RA SMAP2 SF3A1 HSD3B7 ZNF513 SMC5 SETDB2 G6PC1 BSND UBE2K STK11 CRABP2 PCDH8 MBD2 EFHC2 INAVA CDO1 ACTL6B MRTO4 SHC1 INO80C DNASE2
MED7 SYNDIG1L SHB SLC13A3 ITGA2B PELI2 UBE2Z GPR6 RBM34 RMDN3 ABHD15 CXADR AVEN HNRNPH1 COL9A2 TRHR STXBP2 LAT2 HAO2 HORMAD1 MKRN2OS CCDC106 MTERF4 KMT5C JADE1
CD86 RGS8 NATD1 ANKEF1 CMTM7 SLC25A14 SELENOV USP1 GORASP1 TNFRSF13C COL5A2 FASLG EIF2B2 SLC4A3 PIGB RUNDC1 FOXJ3 CKB HNRNPC GDPD3 USP21 PDZD8 RAPGEF6 LDLRAD3 KCNE4
DERL2 PRPSAP1 FIS1 ZBTB22 MYPN HUS1 TMA16 ARL6 ARHGAP10 NRM GPR26 SZRD1 CIRSR HYAL4 CTU1 TMEM14C SLC18A1 PMM2 TP53RK STRA8 PCDHA6 KATNBL1 PTPRN2 INSL5 ALDH1L2
ETS2 SLC25A29 PRKCH MMACHC CYC1 OTOL1 TSNAX KLHL29 TUBGCP4 TRIML1 CCDC146 JCAD ZNF775 COX4I2 TEX12 BAZ1A EIF4ENIF1 NADSYN1 ETV3 C19orf53 CYBB C1orf54 ZNF598 RUBCNL METTL5
CDX1 RAD54B ANGPTL7 DHX40 NAGLU INSRR FAT3 CCIN FOXO1 YPEL2 CENPM SPRY2 EPS8L2 CALR3 NAA60 FKBP15 LINGO3 MTMR6 ABI1 FBXL19 CELSR3 CSMD3 NPAS2 PRAP1 VEZF1
GOLGA5 NIN TEX44 TIAM1 FBXL4 NQO1 ZDHHC17 PRSS36 CXCR4 GBP7 MIOX DNMBP CZIB MACROH2A2 DSC1 CLN6 CHD4 SMURF2 MFAP3 MZF1 CPN1 TRMT11 NFKBIB PLEKHF2 NTRK1
REC114 MED27 SCN10A CDX4 FBXO8 SPATA2L DNMT3A PFDN1 ZNF658 CETN3 EPOR CD96 STAB1 RASL12 SHQ1 SERPINA10 NLRP5 CHTF18 RNASE13 MRPL50 ALDH1B1 METTL2A ARPC2 CHPT1 IFNAR1
KAT2A SSBP2 CDK5RAP3 ERCC1 DPP3 GGT6 FEZ1 PALM3 TRMT61A SYCN PPIH ACOT4 OCSTAMP C11orf96 PSMD14 ARG2 FERMT1 GDPGP1 SMIM8 TMEM61 CLK4 PROK2 SLC43A3 ISX SRSF11
ZNF43 ASIC3 RETN UQCC2 CAPG ZCCHC9 DNAL4 RANGAP1 MTARC1

Low expression (768):
SELE, SAMM50, NID1, ACKR3, CLASP1, ELOVL7, TBC1D1, INPP5D, CYB561A3, TAF4B, CYREN, RDM1, NSRP1, IRAK4, DDX20, FMC1, ZNF8, UNCX, IFNB1, CDH1, MOB1B, PRIMPOL, STARD6, OSMR, MYORG,
DUSP12, DOC2A, CHCHD7, TBC1D31, INPP5E, ACACA, AHNAK2, DIXDC1, FAM111A, LMX1A, ITPRID1, ADTRP, HTR2B, IFI35, FNDC4, GLT8D2, EI24, SP1, PSD4, ECHDC2, ARL5B, CRIPT, IFIT2, SLC16A12, PFKFB1,
RAMAC, PGAP6, EXOC1, KRT1, ABCA13, TRMT10B, SRGAP2, ZNF18, KREMEN2, SCEL, CHST3, PMCH, CISD3, SQLE, HSH2D, CYTL1, ZNF580, FOXN2, NUDT22, FASTKD1, ZNF175, MGAT2, LOXL2, KCNRG, ANKS1A,
ARHGAP42, RORA, PDCD2, TSEN2, AMTN, APBA1, ZNF274, TMC3, CENATAC, ETNK2, NSUN4, NAXE, NAT2, KLB, SCAMP1, CCDC85A, MRM1, TBX22, RAB33B, IL4R, MET, FAM107B, VPS13A, GLRX3, SLC10A6,
KANSL3, CRIM1, NFE2L3, CECR2, IL10RA, PLAT, SLC22A8, UBXN7, COLGALT2, ERCC3, CUL9, IL12B, HP, DCUN1D1, WDR59, HTRA2, ALDH7A1, ONECUT2, PRSS37, NUMA1, ABLIM1, AK8, DCAF6, STYK1, FOXR2,
DRG2, GLTPD2, GGCT, HMBOX1, NPR3, LNX1, KCNK15, ITPR2, STX8, PIRT, ECRG4, NUDT17, ELOVL1, PROS1, ANKRD53, TLL1, ACAP1, PLCXD2, PSMF1, PEX5L, UBE2W, PDIA4, SOAT2, SPNS2, KCNA7,
THNSL1, AIPL1, NELFB, BICD1, NQO2, SPIN4, JDP2, TNS3, CLCN6, TRIM16, ODF2, POLR1C, ZMAT2, CDH22, DARS1, MRGPRF, MAP1B, FAT1, GNRHR, FES, EP300, YPEL4, POGLUT1, ATG4B, HCN1,
DVL1, RAP1GAP2, TMEM59L, ATG3, MRPL33, CSNK1D, MAPK14, LEPR, PRKAA1, PARD6A, CCDC102A, PNLIPRP1, NREP, TRIOBP, MYO1D, LKAAEAR1, POLRMT, RAC3, MYBL2, MTRR, ZFTA, SART1, PDILT, PIWIL4, DYNC2I1,
COPRS, CEACAM1, SNAP47, WDR89, BST1, NUDT12, LINGO2, DNAJC6, TBC1D25, PDGFA, APEX1, VAV2, DOK7, KIF1A, FERMT3, RAB9B, AMIGO1, FADS3, ZNF639, MED20, SLC12A2, TRIM59, RNF19A, NINJ1, CXCR6,
DOCK9, NPAT, CATSPER2, DDX59, GAL3ST4, MRRF, OTX2, NCAPD2, ZFPM2, CBLN1, PSMB7, RBMX, PRR5L, RERE, IQUB, TCAP, TMEM8B, CRKL, NWD2, ELOA, ERMARD, CFAP107, ST6GALNAC3, TEDC2, ZBTB6,
AIRIM, ESRRB, DIPK1B, SPG11, TIMM8B, CLEC6A, CFAP43, CPA6, DYNLT5, UBASH3B, TNFSF18, HFE, HERC2, HAAO, LTBP3, PTGES3, ZNF496, SH2D3C, KISS1, GNAT3, LLPH, SPATA4, ZBTB44, GRM8, STAT4,
RNF217, NPRL3, G6PC3, SYCE2, DAPK3, HMX3, IFT122, DPCD, UTP14C, SRP19, NADK2, UGT1A4, POLI, INKA1, TBX21, ABCA5, CFAP57, ACOX2, NPHS1, SPACA1, FLOT2, TLCD3A, ZNF606, TBC1D9, TBATA,
CADM3, POLR3K, CCDC82, LAMTOR2, ARID4B, NOX3, PIDD1, FREY1, NECTIN3, LAMP1, SV2B, UIMC1, GGPS1, CBFA2T2, SLC11A1, FAM149A, ZNF704, SCN9A, SEPTIN3, EPHA1, RGL2, NFIC, ME1, RXFP4, NME1,
VSTM4, YIF1B, SLC25A36, RNF130, ANKRD16, DDIAS, BCAM, ING1, PTTG1, RDX, EIF4B, TSC1, FN3K, FGF5, IER3IP1, NEK3, HIGD2A, FBXO41, CEP192, SEMA4D, NPAS3, TMEM213, WLS, TPX2, VAMP8,
EPM2A, CFAP263, DMGDH, STK39, MED12, NEUROD4, DPPA5, HDAC1, ABRA, CDH20, ITPRIPL1, APAF1, PRSS56, ZZEF1, PALM2AKAP2, ZNF260, CLK3, KRT73, RIGI, MARCHF1, PCDHGC4, NELL1, ATP2A3, SORD, HOXB8,
PIGG, MAPKAPK3, PTPDC1, ATP13A2, CNOT2, RP9, NUP37, RP1, NRL, TM4SF1, CRYGB, RAD23A, SRI, CENPL, GDI2, SLC27A3, CDNF, USP25, FYTTD1, MRPS10, FZD9, PRDM2, HEPH, FSTL3, FAM110C,
ZCWPW2, NDUFA12, TMEM255B, DDHD2, RUFY1, SNX32, SPC24, TMED1, PGK1, MAP7D2, H1-2, ASTN2, SRP54, ALS2CL, PIBF1, ATE1, C2CD3, ATOSB, DENND5B, FBN2, PREB, TTC33, SLC29A2, ACTR6, ANKIB1,
POLR2A, CCDC186, DOK4, CDKN1B, AIFM3, ELAVL1, ZNF326, SH3GL2, C2CD2, PRPF8, NXT2, NCOR2, OR10V1, ACER2, EEF1E1, COX18, ERAL1, C1orf115, DIAPH3, RHOBTB1, ALKBH6, NCKIPSD, PHAX, ZNF665, RNF207,
AGTR2, PLA2G4D, KCNA2, CCDC191, CHGB, RXYLT1, SLC41A2, ANO10, SFMBT2, DPYSL4, MAEA, UFD1, TPMT, LIPT2, CPEB1, PCSK6, GARRE1, GPR84, SEPTIN9, NOL10, TAF1A, FZD7, FLNB, RANBP3, SHPRH,
ANKRD13D, KIAA0513, ATOH8, FAM151B, NAALAD2, CNKSR3, PMEL, NPC2, MAST1, TBP, NFIX, KCTD18, EPHB2, SEC31A, RGS16, NDUFA6, SCRG1, RS1, MTERF1, TULP4, SCGN, TRIM29, EID1, FARSB, ITGA6,
CUEDC2, TRIM50, KLHDC2, ACYP2, CARF, ANGPTL6, NARS1, HDX, PSMB3, HGD, LILRB4, IDE, ANKLE2, CDK14, MPV17, SMC2, NUCB1, EDEM3, MTSS2, RASSF4, RAB5C, VPS41, NAE1, FREM1, PPFIBP2,
SEPTIN7, PSMD7, OXTR, FRMD5, CD83, PHLDB2, CCT8L2, CTSB, NUDT5, STK25, AP1S2, CELSR1, PSMC3, GSS, LRRCC1, SLC16A1, GABRG2, GGA3, ESPL1, TXNDC2, CD36, ASB1, SCRIB, SPA17, OR13D1,
PFKFB4, TNFRSF14, GSTM3, BACE1, FEZ2, TXNRD3, USP14, IFT22, CBX4, ORC2, IQCJ, HK1, CHRNA5, CDCA2, GAS2, PTPN14, LSAMP, AMPH, HUWE1, PLEKHA8, AP3B2, TSPYL4, DDX56, HSDL1, GDF5,
CLGN, PRR29, GIMAP1-GIMAP5, DPF3, C1S, MAP6, CADPS, RABAC1, TUBB4A, PSMD11, PGP, UBA3, EIF3F, ELP1, BCAP31, OPN4, ELMOD2, CARS1, GDF11, TRPV6, ATP4A, PTAR1, SEMA4F, TOGARAM1, ELOVL2,
LPCAT1, SFMBT1, INSR, ADPRHL1, TRAPPC4, KLF14, DSG3, PLA2G7, SLC16A6, DDA1, LTN1, KLHDC9, GBF1, KLHDC10, RCBTB1, AFAP1L1, PYROXD2, MAP2K3, ADIPOR2, LYSMD2, JAK1, KCNMB2, MICU3, ANKRD26, MVB12B,
PLXNA1, PRSS35, MAT1A, FLYWCH2, PMS2, SKIC2, DNAH12, ZCCHC2, PREPL, LGSN, GPKOW, MDH1B, ATMIN, ASCC3, BLTP3A, MYO7A, BDH2, PALS1, EZR, TESMIN, ZBBX, MASTL, POP4, GDPD2, PABPC5,
GLB1, ECM1, LMNTD2, VARS2, ALG2, CYP8B1, SCIN, ITSN2, PRDX2, NPVF, GXYLT1, OPTN, ANXA10, AIDA, TTC39B, DTX4, IRX1, SACK1E, ZSWIM8, CD93, F2RL3, LSM11, TTPA, BRAT1, SLFN12L,
MEX3A, MAD2L1, INSIG1, KATNIP, COL8A1, EOGT, ICAM2, DSTN, RPS8, CLDND1, CEP15, PTCHD3, HINT3, SYNJ1, CD82, R3HCC1L, RHBDL2, GRIA4, RIC3, POLR2F, STK31, TIMP4, ABCG8, PGF, FRMPD1,
DUSP23, VWA2, SERPINI1, VEGFA, SLC71A1, TRIM3, FBRSL1, MFAP4, RLIG1, MRPL52, FLII, TERF2IP, ZMYND19, ATP6V1G2, POLA2, R3HDML, KDM4C, NABP1, CHRAC1, SNRK, GP6, CDKL1, TJP2, GALNT6, TUT4,
UBXN2B, EMP2, PYGL, CFDP1, BEND6, EXTL1, PLAU, RPF1, ARFGEF3, OPA3, LOC101928220, LPCAT2, ACTG2, B9D1, PIGL, TTC21A, DRC9, PPARG, FAM78A, TRADD, TTC21B, KCNC2, COQ10A, MGAT4C, PNPLA7,
SFRP5, HSP90B1, MPC2, CPEB3, NOTCH1, SACK1G, TSGA10IP, CRLS1, LGI3, GALNT7, ANLN, STAT5A, CYB5R1, ARMC3, SALL2, XKR7, CAD, SRRM4

Set: septostriatal part of the olfactory tuberculum
